optic disk drusen
Homo sapiens, Rat Genome Database disease ontology annotations

Optic disk bodies composed primarily of acid mucopolysaccharides that may produce pseudopapilledema (elevation of the optic disk without associated INTRACRANIAL HYPERTENSION) and visual field deficits. Drusen may also occur in the retina (see RETINAL DRUSEN). (Miller et al., Clinical Neuro-Ophthalmology, 4th ed, p355)

Identifier: DOID:13561
Synonyms: drusen of optic disc; optic disc drusen; Optic Disk Drusens; optic nerve drusen; optic nerve head drusen
Parent terms: is a optic nerve disease
Child terms with annotated genes: Doyne honeycomb retinal dystrophy (2); isolated microphthalmia 5 (2)
Evidence codes: IAGP association of genotype and phenotype

Genes annotated directly (3):
- FN1 (fibronectin 1): IAGP from ClinVar PMID:25741868
- MTOR (mechanistic target of rapamycin kinase): IAGP from ClinVar PMID:25741868
- RHO (rhodopsin): IAGP from ClinVar PMID:10967073

Further genes annotated to more specific terms (4):
MFRP C1QTNF5 EFEMP1 PRPH2
